Organism: Macaca mulatta
Source: Gene Ontology annotations
Aspect: cellular component
Evidence codes: IBA biological aspect of ancestor; IEA electronic annotation; ISS sequence or structural similarity

Genes annotated directly (10):
- UBAP2L (ubiquitin associated protein 2 like): part of, IEA; IBA
- PCGF5 (polycomb group ring finger 5): part of, IEA; IBA
- ZFP42 (ZFP42 zinc finger protein): part of, IBA
- PCGF3 (polycomb group ring finger 3): part of, IEA; IBA
- CBX7 (chromobox 7): part of, IBA; IEA
- CSNK2A2 (casein kinase 2 alpha 2): colocalizes with, IEA
- MBTPS2 (membrane bound transcription factor peptidase, site 2): part of, IBA
- RING1 (ring finger protein 1): part of, IBA; IEA; ISS
- RNF2 (ring finger protein 2): part of, IBA; IEA
- YY1 (YY1 transcription factor): part of, IBA; IEA

Genes annotated directly: part of, IEA (15):
CBX2, CBX4, CBX6, CBX8, COMMD3, EZH2, KDM2B, PCGF1, PCGF2, PCGF6, PHC1, PHC2, PHC3, SCML2, SUZ12

Further genes annotated to more specific terms (20):
AEBP2 ASXL1 ASXL2 ASXL3 BAP1 BMI1 DNMT3L EED EPOP EZH1 HDAC2 JARID2 LOC697938 PHF1 PHF19 RBBP4 RBBP7 SAMD7 SIRT1 TRIM37

GO term: PcG protein complex
A chromatin-associated multiprotein complex containing Polycomb Group proteins. In Drosophila, Polycomb group proteins are involved in the long-term maintenance of gene repression, and PcG protein complexes associate with Polycomb group response elements (PREs) in target genes to regulate higher-order chromatin structure.
Identifier: GO:0031519
Synonyms: Polycomb Group protein complex
Parent terms: is a nuclear protein-containing complex
Child terms with annotated genes: ESC/E(Z) complex (16); PRC1 complex (16); PR-DUB complex (4)
